renal tubular acidosis
Mus musculus, Alliance of Genome Resources disease annotations

A renal tubular transport disease characterized by the accumulation of metabolically produced acids with elevated plasma chloride, hyperchloremic metabolic acidosis.

Identifier: DOID:14219
Parent terms: is a renal tubular transport disease; is a Acidoses
Child terms with annotated genes: proximal renal tubular acidosis (1); autosomal recessive osteopetrosis 3 (1); Distal Renal Tubular Acidosis (1)
Evidence codes: IEA electronic annotation; TAS traceable author statement

Associated genes (22):
- Atp6v0a1 (ATPase, H+ transporting, lysosomal V0 subunit A1): implicated via orthology, IEA based on VPH1 (Sce)
- Atp6v0a2 (ATPase, H+ transporting, lysosomal V0 subunit A2): implicated via orthology, IEA based on VPH1 (Sce)
- Atp6v0a4 (ATPase, H+ transporting, lysosomal V0 subunit A4): implicated, TAS (Atp6v0a4<tm1.1Fekf>) PMID:22872862 | implicated via orthology, IEA based on ATP6V0A4 (Hsa); IEA based on VPH1 (Sce)
- Atp6v1b1 (ATPase, H+ transporting, lysosomal V1 subunit B1): implicated via orthology, IEA based on ATP6V1B1 (Hsa); IEA based on VMA2 (Sce)
- Atp6v1b2 (ATPase, H+ transporting, lysosomal V1 subunit B2): implicated via orthology, IEA based on VMA2 (Sce)
- Ctsb (cathepsin B): marker via orthology, IEA based on Ctsb (Rno)
- Cyp11b2 (cytochrome P450, family 11, subfamily b, polypeptide 2): marker via orthology, IEA based on Cyp11b2 (Rno)
- Rhag (Rh associated glycoprotein): implicated via orthology, IEA based on MEP2 (Sce)
- Rhbg (Rh family B glycoprotein): implicated via orthology, IEA based on MEP2 (Sce)
- Rhcg (Rh family C glycoprotein): implicated via orthology, IEA based on MEP2 (Sce)
- Rhd (Rh blood group, D antigen): implicated via orthology, IEA based on MEP2 (Sce)
- Slc4a1 (solute carrier family 4 (anion exchanger), member 1): implicated, TAS (Slc4a1<tm1Llp>) PMID:17409310 | implicated via orthology, IEA based on BOR1 (Sce), SLC4A1 (Hsa) | marker via orthology, IEA based on Slc4a1 (Rno)
- Slc4a10 (solute carrier family 4, sodium bicarbonate cotransporter-like, member 10): implicated via orthology, IEA based on BOR1 (Sce)
- Slc4a11 (solute carrier family 4, sodium bicarbonate transporter-like, member 11): implicated via orthology, IEA based on BOR1 (Sce)
- Slc4a2 (solute carrier family 4 (anion exchanger), member 2): implicated via orthology, IEA based on BOR1 (Sce)
- Slc4a3 (solute carrier family 4 (anion exchanger), member 3): implicated via orthology, IEA based on BOR1 (Sce)
- Slc4a4 (solute carrier family 4 (anion exchanger), member 4): implicated, TAS (Slc4a4<tm1.1Slin>) PMID:21228764 | implicated via orthology, IEA based on SLC4A4 (Hsa); IEA based on BOR1 (Sce)
- Slc4a5 (solute carrier family 4, sodium bicarbonate cotransporter, member 5): implicated via orthology, IEA based on BOR1 (Sce)
- Slc4a7 (solute carrier family 4, sodium bicarbonate cotransporter, member 7): implicated via orthology, IEA based on BOR1 (Sce)
- Slc4a8 (solute carrier family 4 (anion exchanger), member 8): implicated via orthology, IEA based on BOR1 (Sce)
- Slc4a9 (solute carrier family 4, sodium bicarbonate cotransporter, member 9): implicated via orthology, IEA based on BOR1 (Sce)
- Tcirg1 (T cell, immune regulator 1, ATPase, H+ transporting, lysosomal V0 protein A3): implicated via orthology, IEA based on VPH1 (Sce)

Further genes annotated to more specific terms (1):
- Ca2 (carbonic anhydrase 2)
